# microtubule plus-end directed mitotic chromosome migration

Organism: Candida albicans SC5314
Source: Gene Ontology annotations
Aspect: biological process
Evidence codes: IEA electronic annotation

The cell cycle process in which chromosomes that are laterally attached to one or more mitotic spindle microtubules migrate towards the spindle equator via plus-end-directed movement along the microtubules. This process is part of mitotic metaphase plate congression.

Genes annotated directly (1):
- CAALFM_C112660WA (coiled-coil domain-containing protein): acts upstream of or within, IEA

Identifier: GO:0099606
Synonyms: plus-end directed chromosome gliding
Parent terms: is a microtubule-based movement; is a chromosome localization; is a establishment of localization in cell; is a establishment of organelle localization; is a mitotic cell cycle process; part of mitotic metaphase chromosome alignment
